# NAD-dependent protein depalmitoylase activity (GO:0140774)

Organism: Mus musculus
Source: miEAA, GO Annotations indirect mature

microRNAs (2):
mmu-miR-1192 mmu-miR-495-3p
